cloacal septation
Danio rerio, ZFIN single-gene phenotypes, by affected structure or process

The separation of the single opening of the digestive, urinary, and reproductive tracts, the cloaca, into multiple isolated openings during development.

Identifier: GO:0060197
Synonyms: cloaca septation
Parent terms: is a tube morphogenesis; part of cloaca development
Aspect: biological process

Genes whose perturbation gives this phenotype (1):
- cep290 (centrosomal protein 290): (disrupted) WT + MO1-cep290 ZDB-PUB-060517-14
